Cytotoxic CD8 T cell, Breast, Breast Cancer
Mus musculus, CellMarker 2.0

Papers: Inhibition of Hedgehog signaling reprograms the dysfunctional immune microenvironment in breast cancer. Oncoimmunology 2019 (PMID 30723576)
Tissue: Breast
Condition: Breast Cancer

Marker genes (3):
- Granzyme B: experiment (PMID 30723576)
- CD8: experiment (PMID 30723576)
- Cd3e (CD3 antigen, epsilon polypeptide): reported as CD3; experiment (PMID 30723576)
